# GATAD2A

Organism: Homo sapiens
Source: miEAA, NPInter mature

microRNAs (16):
- hsa-miR-1184
- hsa-miR-1283
- hsa-miR-181a-3p
- hsa-miR-2114-3p
- hsa-miR-299-3p
- hsa-miR-3148
- hsa-miR-328-3p
- hsa-miR-378a-3p
- hsa-miR-409-3p
- hsa-miR-501-3p
- hsa-miR-548c-3p
- hsa-miR-615-3p
- hsa-miR-637
- hsa-miR-663a
- hsa-miR-663b
- hsa-miR-762
